ZNF48 (zinc finger protein 48)
Homo sapiens, ChEA3 tissue library, all tissues

Content: genes co-expressed with the factor in samples of this tissue

Co-expressed genes (300):
KRTAP5-10, RPS15AP38, MEX3A, CNIH2, NHLH1, PCGF2, FAM171A2, ZNF428, CBX1, RP11-563H6.1, UNCX, CTXN1, SMARCA4, CBX2, ZFTA, RCOR2, SOX12, MAP6, DBNDD1, RPL38, SMARCD1, RND2, RPS15A, MIDN, SCRT1,
RPL37A, RPL17P25, DPYSL4, RPS15AP11, PTOV1, CDKN1C, LINGO1, RP11-7F18.1, CENPV, COX7C, FIMP1, TRAF4, SALL2, CHD4, EFS, AC012671.2, RPS10, SBK1, RPL38P3, CECR2, MARCKSL1, NACAD, LEMD1, LHX2, TIMM8BP2,
NKAIN1, ARVCF, AC017080.1, NKAIN4, ZNF219, APC2, RPL26, DPYSL3, SPINDOC, ARID3B, ZNF784, ZIC5, RAC3, LHX5, MAGEF1, RACK1, INAFM1, METRN, CSNK1E, RPS24P17, NAT14, SEPHS1, AC017078.1, PHF21B, SSBP3,
MDK, RP11-20O24.4, DTX3, GNAZ, MLLT1, NICOL1, ZNF629, ELAVL3, CTD-2218G20.1, FBXL19, RPS7, RPL37, RPS29, AF277315.13, RP11-120B7.1, TRIM28, UBE2M, GDF11, IGF2BP2, TCF3, RP11-83M16.1, RPL36A, MAP1B, PCDHA13, GPC2,
RAB15, INSM1, CDC25A, AC007365.4, IQCC, ECI1, BRSK2, RPS19, RCC2, HNRNPAB, RPS9, CTB-95B16.1, NIPSNAP1, RP11-299L17.1, RPL13, KIF5C, AGAP3, TPSG1, UBE2S, PATZ1, PKMYT1, CARHSP1, RPL17, FSCN1, RPL7AP73,
CDC34, ZNF618, RPS20, DDAH2, ILF3, CIB2, ADGRL1, LIN28A, NR2F6, TXNL4A, LRRN1, RP11-53I6.1, RPSAP69, RPL17P37, KIF26A, AP3D1, RP11-494M8.1, GTF2IP1, GAREM2, CACNG7, B4GALT2, KHDRBS1, ZFHX2, CTBP2, NT5DC2,
MYL6B, NDUFB11, NLGN2, RP11-325O24.5, IGF2BP1, ELFN1, STMN3, KLHL35, LIN28B, ASIC1, LLGL1, NPIPA3, NRTN, ZMYND19, RPS15, FAM131C, CDT1, RPL7A, RPL35, ZBTB12, CRB2, EOMES, FNDC5, HMGN5, RPS17,
RP11-302F12.1, GSK3A, PPDPF, SEZ6L2, LSM14B, CPNE9, PGP, CCDC106, RPS20P24, HNRNPA0, CELF5, C19orf18, NKX6-2, HMGB3, STMN2, TPBGL, AC069154.4, MBLAC1, ANKRD13B, SMO, C2CD4C, KHSRP, TMEM121B, PLPPR3, UPF3AP3,
RPS15AP24, EHMT2, CTB-50L17.10, RPL3P4, CTA-276O3.4, IGDCC3, AC005534.6, RPS10P3, RPS24, GNG8, HNRNPA1P40, ERCC2, RPL35A, WBP1, LYLDT1, RPL32, PHF23, ATCAY, CTD-2550O8.7, PAGR1, DPYSL5, DLG3, MYH10, IGFBP2, DYNLL2,
TCF7L1, RP11-195C7.2, LOC102724560, FBL, RP11-467I20.3, RPS11, RPL27AP8, ELOB, RPS23, RPL10A, RP1-15D7.1, RPL36, GPR153, SNRPA, MTA1, GNAS, B4GALNT4, RAB11FIP3, LRRC4B, INSM2, NUCKS1, KPNB1, NME4, RPL13A, TSPAN11,
RP11-382A20.3, AFDN, YIPF2, VRTN, FGFR1, H3-3A, SLC33A2, ZNF423, WNT7B, AC105399.2, PRMT1, IGSF21, ADAMTS7, SLIT1, RPSA, CACNB3, STRN4, TRIM71, H3P6, AC073657.1, CYP2S1, GDAP1L1, FOXD4, CELSR3, TBC1D16,
CLDN6, BBC3, ARMCX7P, NAV1, NEFM, DALRD3, TEX29, DBN1, RP11-107F6.4, TEAD2, REEP2, NACC1, CAMKV, EMC6, ZNF205, GTPBP3, MRPS34, RPL11, TIMM8B, FAM171A1, KLHDC8B, PTMS, PRR36, BAG6, LARP7
